# Dusp6

Organism: Mus musculus
Source: miEAA, NPInter mature

microRNAs (18):
mmu-miR-106a-5p, mmu-miR-93-3p, mmu-miR-20b-3p, mmu-miR-673-3p, mmu-miR-1190, mmu-miR-101a-3p, mmu-miR-503-3p, mmu-miR-125a-3p, mmu-miR-670-3p, mmu-miR-125b-2-3p, mmu-miR-186-3p, mmu-miR-351-5p, mmu-miR-6394, mmu-miR-17-3p, mmu-miR-434-3p, mmu-miR-20a-3p, mmu-miR-6367, mmu-miR-106b-3p
